microRNA set: Mgst1
Species: Mus musculus
Database: miEAA, miRTarBase mature

microRNAs (1):
mmu-miR-136-5p
